Organism: Mus musculus
Source: MSigDB 2026.2.Mm, Mammalian Phenotype Ontology

Members (501):
Abca13, Abcg2, Abi2, Actn4, Acvr2a, Adam17, Adamts18, Adamtsl4, Agap1, Ahr, Akr1d1, Alas1, Aldh1a3, Alg10, Alg11, Alox15, Alx1, Alx3, Alx4, Angpt2, Apaf1, Aptx, Arb2a, Arhgap35, Arhgap44,
Arid1a, Atf7, Atg14, Atl1, Atmin, Atn1, Atoh7, Atp11a, Atp11b, Atp1b1, Axin2, B9d2, Barhl2, Bcar3, Bcl11b, Bcorl1, Bltp1, Bmp4, Bmp7, Brd1, Brd2, Btbd19, Cacna2d2, Calhm2, Camsap3,
Casp2, Casp3, Casp6, Casz1, Cbs, Cbx2, Ccbe1, Ccnt1, Ccp110, Cdk5rap2, Cdk5rap3, Cdkn1c, Cdkn2a, Cert1, Cfl1, Chd7, Chrnb2, Chtop, Cidec, Cir1, Cited2, Cldn13, Clec5a, Clic5, Clstn1,
Col18a1, Col2a1, Col4a1, Col4a2, Col4a5, Colgalt2, Coq6, Cox5b, Cplane1, Crabp1, Crim1, Cripto, Crkl, Crx, Cryaa, Cryba1, Cryga, Crygd, Cryge, Csk, Csnk1g2, Csnk2a1, Cstf3, Cthrc1, Cubn,
Cxcr4, Cyb561a3, Cyba, Cyp11a1, Cyp4f14, Cyp7a1, Dbnl, Dcaf15, Dhx35, Disp1, Dkk1, Dnai7, Dnajb11, Dnase1l2, Dnm1l, Dnmt3l, Dsc1, Dst, Dynll1, E2f1, Eda, Eef1akmt2, Egfr, Ehbp1l1, Eif2s2,
Eif3f, Elp1, Elp4, Emilin3, Eml1, Emsy, Ercc2, Etfb, Fads6, Faf2, Fah, Fam120b, Fam162a, Fam20b, Fancd2, Fanci, Fat1, Fbxo30, Fgd5, Fgf9, Fgfr1op2, Fhip2a, Fhod3, Fign, Fmnl3,
Folr1, Foxa2, Foxe3, Foxf2, Foxg1, Foxh1, Foxn2, Fpr3, Fras1, Frem1, Frem2, Frmd6, Fst, Fuz, Fzd4, Fzd5, Gabrg2, Galk2, Gas1, Gas2l2, Gdf11, Gfpt1, Gja8, Gje1, Glce,
Gli3, Gmps, Gne, Gnpat, Gpatch8, Gper1, Gpr161, Grhl2, Grip1, Gsdma3, H13, Hacd1, Hacd2, Hesx1, Hhat, Hhex, Hmbox1, Hmgb1, Hmgxb3, Hmmr, Hnf4a, Hs2st1, Hsbp1l1, Ift122, Ift81,
Ift88, Igf2, Ikzf2, Inpp5e, Ints10, Ints15, Irgc, Irs2, Jag1, Jun, Kansl1l, Kat14, Kctd1, Kdm2b, Kifc2, Kirrel1, Klf7, Klhdc10, Klhl12, Lactb, Lama1, Lamb2, Lctl, Lef1, Lhx2,
Lim2, Limk2, Lmcd1, Lpp, Lrp5, Lrp6, Lss, Ltbp3, Lum, Luzp1, Mab21l1, Mab21l2, Maf, Maml1, Map1b, Map3k1, Mapt, Mbd4, Mcph1, Me2, Med1, Mettl23, Mettl5, Mfsd1, Mid1,
Mip, Mitf, Mocs2, Morc2a, Mrpl18, Msi2, Msx2, Mta1, Mtmr9, Muc5ac, Mybphl, Mycn, Myd88, Myf5, Mynn, Myo10, Myo7a, Myoz1, Nadk2, Nbas, Ncoa3, Ncor2, Ncstn, Ndst1, Nectin1,
Nfib, Nhs, Nifk, Nog, Nosip, Notch2, Npm1, Nr2e1, Nr2f1, Nr6a1, Nrde2, Nsun2, Nt5dc1, Ntf5, Ntn1, Ntrk2, Nubp2, Nucks1, Orc6, Osr2, Ostf1, Otx2, Ovol2, Pax2, Pax6,
Pcdh18, Pcnp, Pcnt, Pcsk1, Pcsk5, Pcsk6, Pdcd7, Pdhx, Pdzrn3, Pfkm, Pfn1, Pgap1, Phactr4, Phc1, Pi16, Pign, Pigq, Pip5k1c, Pitx2, Pitx3, Pknox1, Plac8, Plxna4, Pnma8b, Polb,
Porcn, Ppfibp1, Ppia, Ppp1r13l, Prc1, Prkcz, Prkd2, Prox1, Prph2, Prrc2b, Psph, Ptch1, Ptf1a, Ptma, Ptpn18, Ptpru, Pxdn, Pygo2, Qars1, R3hcc1l, Rab11a, Rab18, Rab19, Rab23, Rab24,
Rab3gap2, Rabgap1, Rad51ap1, Rala, Ralgapa2, Ranbp1, Rarb, Rax, Rb1, Rbbp8nl, Rbl2, Rbp4, Rbpj, Rcn1, Rdh10, Rela, Rere, Rfk, Rho, Ric8a, Riok3, Rnf168, Ror2, Rorb, Rpgrip1l,
Rpl24, Rps7, Rusc1, Rxfp3, Rxra, Rybp, Ryk, Sass6, Sec14l4, Sec24b, Selenof, Sema3e, Septin2, Sesn1, Setd5, Sfn, Sh3pxd2a, Shh, Sirt1, Six3, Ski, Slc12a6, Slc13a4, Slc1a1, Slc25a30,
Slc2a5, Slc44a3, Slc6a20b, Slk, Smad2, Smg1, Smg9, Smo, Smoc1, Socs7, Sostdc1, Sox1, Sox30, Sox4, Specc1l, Spi1, Spin1, Sptan1, Ssr1, Ssr2, Stk35, Stmn4, Stra6, Stx5a, Syde1,
Synj1, Tada1, Tat, Tbc1d20, Tbc1d32, Tbc1d5, Tbx1, Tbx10, Tbx20, Tcf21, Tcf7l1, Tcof1, Tfap2a, Tgds, Tgfa, Tgfb2, Tgm6, Thop1, Ticam1, Tle3, Tlr4, Tmcc2, Tmem107, Tmem209, Tmem216,
Tmsb10, Tnrc18, Tomm40, Top2b, Tph2, Traf6, Trim45, Trp53, Trp53bp2, Tsc22d2, Tspan12, Tspan8, Tube1, Tulp3, Tusc3, Twsg1, Txnl1, U2af1, Ube2f, Ube3b, Ubn2, Ugt2b38, Uqcc3, Usp38, Vangl2,
Vax1, Vax2, Vcan, Vegfa, Vsx2, Wdr11, Wiz, Wnt2, Wnt2b, Xbp1, Xdh, Yap1, Ylpm1, Zbtb12, Zbtb4, Zbtb43, Zc3h4, Zdhhc16, Zeb1, Zfc3h1, Zfp423, Zfp930, Zic2, Zic5, Znrf3,
Zswim6

Gene list: MP_ABNORMAL_EYE_DEVELOPMENT
malformation or arrest of differentiation of the visual organ
Exact source: MP:0001286
